Spinocerebellar ataxia type 18 ORPHA:98771
Homo sapiens, Enrichr library Orphanet Augmented 2021

Set type: genes associated with a disease
Resource: http://www.orphadata.org/

Genes (101):
CCNH, PPP1R15A, COQ10B, RCHY1, UIMC1, MIER1, FNIP1, FAM133B, GPBP1, RGS2, RNF138, FAM76B, IFRD1, CEP135, H1-6, SLF1, CAPZA2, RAB33B, BNIP2, KBTBD2, BEST1, JMJD6, C1orf52, OR2B2, PKN2,
PMAIP1, BIRC2, ZFAND2A, RIOK3, LSM8, CCDC18, CHD1, RBM39, KATNBL1, ZBTB35, GNAI3, CLK4, PPP2R3C, USP15, GCNA, STXBP3, HAUS3, DNAJC2, NAMPT, CHUK, CGRRF1, OSER1, VCPKMT, MYNN, RSRC2,
UBE2D1, TBC1D15, NT5C3A, CLK1, DNAJB6, SMNDC1, NAA16, SDE2, SMG1P2, SWT1, TBPL1, RICTOR, HSPBAP1, CDKN2AIP, ATG12, ING3, ZMYM5, RIT1, CNEP1R1, ZBTB11, KIN, LSMEM1, ST7L, BACH1, BEND2,
CCT6A2P, SNRNP48, DDIT3, TBC1D23, TPRKBP2, SCLT1, PNPLA8, ABHD5, LYSMD3, PRDX3P1, SPDYA, MED17, CCT6A3P, CCDC59, SEPTIN14, SMCHD1, PHF20L1, FGFR1OP2, DDX59, TYW5, CCNL1, ZNF674, YOD1, PIGA, TTC32,
FOXN2
